GO term: tRNA (guanine(37)-N1)-methyltransferase activity
Species: Arabidopsis thaliana
Database: Gene Ontology annotations
Description: Catalysis of the reaction: S-adenosyl-L-methionine + guanine(37) in tRNA = N(1)-methylguanine(37) in tRNA + S-adenosyl-L-homocysteine.
Identifier: GO:0052906
Synonyms: tRNA (guanine(37)-N(1))-methyltransferase activity; tRNA (guanosine(37)-N(1))-methyltransferase activity; tRNA (guanosine(37)-N1-)-methyltransferase activity
Parent terms: is a tRNA (guanine) methyltransferase activity
Aspect: molecular function
Evidence codes: IDA direct assay; IEA electronic annotation

Genes annotated directly (2):
- AT3G56120 (S-adenosyl-L-methionine-dependent methyltransferases superfamily protein): enables, IDA PMID:31756231; IEA
- AT4G27340 (Met-10+ like family protein): enables, IEA
